Organism: Homo sapiens
Source: miEAA, miRWalk GO mature

microRNAs (75):
- hsa-let-7a-5p
- hsa-let-7b-5p
- hsa-let-7c-5p
- hsa-let-7e-5p
- hsa-let-7g-5p
- hsa-miR-1-3p
- hsa-miR-103a-3p
- hsa-miR-106b-3p
- hsa-miR-106b-5p
- hsa-miR-1226-3p
- hsa-miR-124-3p
- hsa-miR-125b-5p
- hsa-miR-128-3p
- hsa-miR-1301-3p
- hsa-miR-1307-3p
- hsa-miR-132-3p
- hsa-miR-149-5p
- hsa-miR-155-5p
- hsa-miR-15b-5p
- hsa-miR-16-5p
- hsa-miR-17-3p
- hsa-miR-181a-5p
- hsa-miR-183-5p
- hsa-miR-186-5p
- hsa-miR-18a-3p
- hsa-miR-18a-5p
- hsa-miR-191-5p
- hsa-miR-197-3p
- hsa-miR-21-5p
- hsa-miR-218-5p
- hsa-miR-22-3p
- hsa-miR-23a-3p
- hsa-miR-24-3p
- hsa-miR-26a-5p
- hsa-miR-26b-5p
- hsa-miR-301a-3p
- hsa-miR-30a-5p
- hsa-miR-30c-1-3p
- hsa-miR-31-3p
- hsa-miR-31-5p
- hsa-miR-3176
- hsa-miR-3200-3p
- hsa-miR-320a-3p
- hsa-miR-320b
- hsa-miR-324-3p
- hsa-miR-324-5p
- hsa-miR-326
- hsa-miR-328-3p
- hsa-miR-331-3p
- hsa-miR-335-5p
- hsa-miR-342-3p
- hsa-miR-342-5p
- hsa-miR-361-3p
- hsa-miR-375-3p
- hsa-miR-421
- hsa-miR-423-3p
- hsa-miR-423-5p
- hsa-miR-455-3p
- hsa-miR-484
- hsa-miR-504-5p
- hsa-miR-505-5p
- hsa-miR-615-3p
- hsa-miR-7-5p
- hsa-miR-708-5p
- hsa-miR-744-5p
- hsa-miR-760
- hsa-miR-766-3p
- hsa-miR-877-3p
- hsa-miR-877-5p
- hsa-miR-92a-3p
- hsa-miR-92b-3p
- hsa-miR-93-3p
- hsa-miR-93-5p
- hsa-miR-98-5p
- hsa-miR-99b-3p

microRNA set: GO0003755 peptidyl prolyl cis trans isomerase activity
